Relations of Homo sapiens GSTM5 in MSigDB transcription factor motif sets, through Pathway Commons

GSTM5 has its expression controlled by OR5I1.